microRNA set: PCDHB15
Species: Homo sapiens
Database: miEAA, miRTarBase mature

microRNAs (1):
- hsa-miR-335-5p
